GO term: snRNA processing
Species: Schizosaccharomyces pombe
Database: Gene Ontology annotations
Description: Any process involved in the conversion of a primary small nuclear RNA (snRNA) transcript into a mature snRNA molecule. The primary function of snRNAs is processing pre-messenger RNA in the nucleus. They have also been shown to aid in the regulation of transcription factors (7SK RNA) or RNA polymerase II (B2 RNA), and maintaining the telomeres.
Identifier: GO:0016180
Synonyms: snRNA maturation; snRNA production
Parent terms: is a RNA processing; is a snRNA metabolic process
Child terms with annotated genes: snRNA 3'-end processing (14); snRNA modification (8)
Aspect: biological process
Evidence codes: IMP mutant phenotype

Genes annotated directly (3):
- bmc1 (Bin3 family regulator): involved in, IMP PMID:37403782
- pof8 (LARP7 family RNA-binding protein Pof8/Lar7): involved in, IMP PMID:37403782
- thc1 (protein Thc1): involved in, IMP PMID:37403782

Further genes annotated to more specific terms (21):
- pus7 (pseudouridine synthase)
- rrp41 (exosome 3'-5' phosphorolytic exoribonuclease Rrp41)
- pus1 (tRNA/U2 snRNA pseudouridine synthase Lsp1)
- rex3 (exonuclease Rex3)
- mtr3 (exosome complex component mtr3)
- pac1 (double-strand-specific ribonuclease Pac1)
- rrp46 (exosome subunit Rrp46)
- rrp40 (exosome subunit Rrp40)
- rrp45 (exosome subunit Rrp45)
- cid14 (TRAMP complex poly(A) polymerase subunit Cid14)
- rrp43 (exosome subunit Rrp43)
- gar1 (H/ACA snoRNP pseudouridylase subunit Gar1)
- rrp42 (exosome subunit Rrp42)
- mpn1 (3'-5'-RNA exonuclease Mpn1)
- cti1 (Cut3-interacting exosome subunit Cti1)
- rrp4 (exosome subunit Rrp4)
- cbf5 (pseudouridylate synthase Cbf5)
- nop10 (snoRNP complex protein)
- nhp2 (box H/ACA snoRNP complex subunit Nhp2)
- mtl16 (methyltransferase Mtl16)
- rex1 (3'-5'- exoribonuclease Rex1)
